Transcription factor: ZNF853 (zinc finger protein 853)
Species: Homo sapiens
Database: ChEA3 tissue library, upper GI
Content: genes co-expressed with the factor in samples of this tissue

Co-expressed genes (300):
SDCBPP2, RP11-482L11.1, BRS3, RP11-328J14.2, C3P1, BTF3P4, NPTX2, GAPDHP68, ASLP1, IRF5P1, NEXMIF, PCDHGA8, RGS11, CLEC12A, RP11-81A1.3, RPL7P10, MSRB3, NPM1P6, YJU2B, GCNT1P3, PGAP2, TMEM210, VEZF1P1, RPS4XP17, RPL36AP48,
ITGA10, PCDHGB4, MIP, PPP1R26P1, DAGLA, SIGIRR, PCSK2, FBXW5, RASD2, NCAN, SEMA4G, SRPX, SHD, SAP130, RP4-673D20.3, PRAMEF19, AC104843.3, ACTG1P17, NCDN, CTD-2514C3.1, AC009336.19, GALNT5, LRSAM1, CACNA1H, POLR3F,
TNS1, ZBTB47, AFAP1L2, LRRC66, CD40LG, RBM44, LIMD2, ADGRD1, ULK1, SYN2, C1QTNF1, CTD-3105H18.4, SYNPO2, SOD3, RP11-514P8.6, THAP11, TMEM252, MRPL23, FOXC1, HMGB1P12, CTD-2384B9.1, PIK3R1, KRTAP9-8, AC079753.4, TLN1,
LAMB2, MTND4P34, MYH11, KNCN, MIPEPP1, SEC24A, GPR55, SKI, CLCN7, RPL23AP44, UBE2Q1, ATP5MGP2, ASS1P7, NIBAN1, FLNA, PRUNE2, HYDIN2, TMTC1, RP11-47G11.2, MANEA, GJC2, ZNF524, SVIL, PRDX2P1, PCDHA3,
PLPP3, RHOT1P3, ELF1, KERA, IER3, MSH4, SIRPD, DUTP3, CTXN1, TRIM63, DNAH8, TDRD9, LHX5, SH3RF3, FRMD3, AC017080.1, RPL36AP29, ADAMTS20, CARTPT, OR12D3, CAVIN1, ANTXR2, CNN1, OR14C36, RP11-958N24.1,
RTN3P1, HSPA8P18, GNAO1, OXCT1, PCDHGA4, PYGB, FLNC, SORBS1, SORCS2, ZNF560, IGHVII-28-2, AC006994.3, MYOCD, RIOX2, GRAP2, JPH2, STK40, ITGA7, RPL17P1, RP11-115L11.1, OR7E12P, SUB1P4, SLC8A3, KRT18P32, TENM1,
ABCC1, UTP14A, ULK4P3, TPM2, RP11-420J11.1, NHLRC2, CSRP1, SFRP5, PP2D1, RNF121, PTGER3, ZNRF2P1, RP11-7D5.2, LPP, NFASC, HSPG2, LRRN4CL, ANO6, SYNRG, AP000619.5, RP5-1187M17.10, OGFOD1P1, SETP20, RP11-562I5.2, RPL23AP12,
AC018463.4, OXSR1, DRGX, KRT18P17, PPP1R3F, BCOR, GPX3, PALLD, PCOLCE2, PKD1, PLIN4, RABGAP1L, IFIT1B, TYK2, RP11-831H9.11, RP4-700A9.1, TAGLN, RP11-190G13.4, CTD-2616J11.11, HLF, STK33, NTF4, TXNP3, GSDME, CACNA1C,
SLC12A4, GS1-541M1.2, RP11-293G6__B.8, CST8, INO80, AFG3L2P1, HNRNPA1P21, FKBP5, ADCY5, RPS3AP33, KCNMA1, GRIK5, RP11-801G16.2, NCS1, GAB4, DMPK, DMD, GPX1P2, HS6ST3, AOC3, PPP1R12B, OR4N3P, RP11-778J16.2, AQP1, SPEG,
INTS5, RP4-633I8.3, OR13E1P, RPL9P7, KDM3B, GABRA5, CH507-236L23.2, CH507-338C24.2, ADAM12, EHD1, LIX1, APOL5, TACC1, KLHL38, TEF, DAAM2, HSP90AB6P, CYB5R2, AC062022.1, ATP5PBP5, GPR68, AC013264.1, CCDC69, NFE2L1, H1-8,
PPP1R3G, GRIN3A, RP11-730A19.9, TRAPPC13P1, RP11-835E18.4, RP4-612C19.1, DHX58, CPXM2, RFPL2, RP11-480I12.2, PFN1P9, PGM5, HSPB7, CTB-133G6.1, ADRA2B, AC005786.3, AC104308.2, GSN, RP11-368N21.1, VPS39, LTBP1, RP11-155G14.1, HAPLN2, IL27, SLC45A1,
CLDN14, PDK4, MATN1, RP11-277B15.1, COL18A1, C1RL, CH507-9B2.1, ZNF569, UBA52P3, PRSS36, MYLK, SLC35A4, MAOA, SYT9, RP11-114M1.3, AHNAK, LHFPL6, NRP2, PENK, RP11-41L14.1, CHRDL1, RP11-681N23.1, DSTN, AC016577.1, SLC5A8
